Right Ventricular Hypertrophy
Homo sapiens, Rat Genome Database disease ontology annotations

Enlargement of the RIGHT VENTRICLE of the heart. This increase in ventricular mass is often attributed to PULMONARY HYPERTENSION and is a contributor to cardiovascular morbidity and mortality.

Identifier: DOID:9006102
Synonyms: hypertrophy of right ventricle; Right Ventricular Hypertrophies
Parent terms: is a Cardiomegaly
Child terms with annotated genes: tetralogy of Fallot (71)
Evidence codes: EXP inferred from experiment; IAGP association of genotype and phenotype; IDA direct assay; IEP expression pattern; IMP mutant phenotype; ISO sequence orthology

Genes annotated directly (64):
- ACE (angiotensin I converting enzyme): ISO PMID:7585810
- AKT1 (AKT serine/threonine kinase 1): treatment, ISO PMID:21357504
- BAX (BCL2 associated X, apoptosis regulator): treatment, ISO PMID:26959484
- CA9 (carbonic anhydrase 9): ISO PMID:16714773
- CDH5 (cadherin 5): ISO PMID:25593290
- CSRP3 (cysteine and glycine rich protein 3): ISO PMID:11113014
- CTNND1 (catenin delta 1): treatment, ISO PMID:25593290
- CXCR4 (C-X-C motif chemokine receptor 4): treatment, ISO PMID:21294880
- DHCR7 (7-dehydrocholesterol reductase): IAGP from ClinVar PMID:11241839
- EGFR (epidermal growth factor receptor): treatment, ISO PMID:31264901
- ENG (endoglin): ISO PMID:20042709
- FAT4 (FAT atypical cadherin 4): IAGP from ClinVar
- GH1 (growth hormone 1): treatment, IDA PMID:20060348
- GJA1 (gap junction protein alpha 1): EXP from CTD PMID:36720419
- GRK2 (G protein-coupled receptor kinase 2): ISO PMID:23124027
- HAND2 (heart and neural crest derivatives expressed 2): ISO PMID:12955401
- HDAC1 (histone deacetylase 1): ISO PMID:22711276
- HDAC5 (histone deacetylase 5): ISO PMID:22711276
- HMOX1 (heme oxygenase 1): IEP PMID:14587309; ISO PMID:12230867
- HTR1B (5-hydroxytryptamine receptor 1B): ISO PMID:11739290
- IGF1 (insulin like growth factor 1): treatment, ISO PMID:10090325
- IGF1R (insulin like growth factor 1 receptor): treatment, ISO PMID:10090325
- IL6 (interleukin 6): treatment, ISO PMID:26959484
- JUP (junction plakoglobin): IAGP PMID:10902626
- KCNN4 (potassium calcium-activated channel subfamily N member 4): treatment, ISO PMID:26959484
- LEPR (leptin receptor): EXP from CTD PMID:30689673
- ME1 (malic enzyme 1): ISO PMID:23794090
- ME2 (malic enzyme 2): ISO PMID:23794090
- MED13 (mediator complex subunit 13): ISO PMID:25287062
- MIR20A (microRNA 20a): EXP from CTD PMID:32720422
- MMP2 (matrix metallopeptidase 2): ISO PMID:17913382
- MMP9 (matrix metallopeptidase 9): ISO PMID:17913382
- MTOR (mechanistic target of rapamycin kinase): treatment, ISO PMID:21357504
- MTPN (myotrophin): ISO PMID:10329199
- MYH4 (myosin heavy chain 4): ISO PMID:25060722
- NFATC3 (nuclear factor of activated T cells 3): ISO PMID:9568714
- NFATC4 (nuclear factor of activated T cells 4): IMP PMID:9568714
- NOS1 (nitric oxide synthase 1): ISO PMID:17913382
- NOS3 (nitric oxide synthase 3): treatment, ISO PMID:22022327
- NPPA (natriuretic peptide A): ISO PMID:2136863
- NRF1 (nuclear respiratory factor 1): ISO PMID:17704287
- PDE5A (phosphodiesterase 5A): IEP PMID:17606845; ISO PMID:17606845
- PLAT (plasminogen activator, tissue type): ISO PMID:9405184
- PPARGC1A (PPARG coactivator 1 alpha): ISO PMID:23152488
- PPP1R13L (protein phosphatase 1 regulatory subunit 13 like): IAGP from ClinVar
- PPP3CA (protein phosphatase 3 catalytic subunit alpha): ISO PMID:16799071; ISO PMID:9568714
- PPP3CB (protein phosphatase 3 catalytic subunit beta): ISO PMID:16496058; ISO PMID:9568714
- PRKCA (protein kinase C alpha): ISO PMID:15532718
- PRKCD (protein kinase C delta): ISO PMID:15532718
- PTGIR (prostaglandin I2 receptor): treatment, ISO PMID:33057388
- PTK2 (protein tyrosine kinase 2): ISO PMID:17913382
- PTPN11 (protein tyrosine phosphatase non-receptor type 11): IAGP from ClinVar PMID:11992261
- RFC1 (replication factor C subunit 1): ISO PMID:22720015
- SLC1A5 (solute carrier family 1 member 5): ISO PMID:23794090
- SLC39A12 (solute carrier family 39 member 12): ISO PMID:26258299 | severity, ISO PMID:26258299
- SLC7A5 (solute carrier family 7 member 5): ISO PMID:23794090
- SLC9A1 (solute carrier family 9 member A1): ISO PMID:22588937
- TGFA (transforming growth factor alpha): EXP from CTD PMID:18424623
- TGFB1 (transforming growth factor beta 1): ISO PMID:17213961
- TNF (tumor necrosis factor): treatment, ISO PMID:26959484
- TWIST1 (twist family bHLH transcription factor 1): treatment, ISO PMID:25593290
- UCP2 (uncoupling protein 2): ISO PMID:17704287
- UCP3 (uncoupling protein 3): ISO PMID:17704287
- VEGFA (vascular endothelial growth factor A): treatment, ISO PMID:26959484

Further genes annotated to more specific terms (68):
- HIRA (histone cell cycle regulator)
- IRX4 (iroquois homeobox 4)
- BMP7 (bone morphogenetic protein 7)
- MYBPC3 (myosin binding protein C3)
- AMOTL1 (angiomotin like 1)
- TBX20 (T-box transcription factor 20)
- FLT4 (fms related receptor tyrosine kinase 4)
- TBX1 (T-box transcription factor 1)
- NTF3 (neurotrophin 3)
- MKS1 (MKS transition zone complex subunit 1)
- JAG1 (jagged canonical Notch ligand 1)
- EP300 (EP300 lysine acetyltransferase)
- GDF1 (growth differentiation factor 1)
- PHC1 (polyhomeotic homolog 1)
- MAP3K7 (mitogen-activated protein kinase kinase kinase 7)
- TAF1 (TATA-box binding protein associated factor 1)
- CRELD1 (CRELD disulfide isomerase 1)
- FLNA (filamin A)
- CHD7 (chromodomain helicase DNA binding protein 7)
- NOTCH1 (notch receptor 1)
- CHD8 (chromodomain helicase DNA binding protein 8)
- ZFPM2 (zinc finger protein, FOG family member 2)
- NKX2-5 (NK2 homeobox 5)
- MT-CO2 (mitochondrially encoded cytochrome c oxidase II)
- CITED2 (Cbp/p300 interacting transactivator with ED-rich tail 2)
- HEY2 (hes related family bHLH transcription factor with YRPW motif 2)
- MTHFD1 (methylenetetrahydrofolate dehydrogenase, cyclohydrolase and formyltetrahydrofolate synthetase 1)
- KAT7 (lysine acetyltransferase 7)
- BMP10 (bone morphogenetic protein 10)
- ROBO1 (roundabout guidance receptor 1)
- SMARCA4 (SWI/SNF related BAF chromatin remodeling complex subunit ATPase 4)
- SLC39A14 (solute carrier family 39 member 14)
- ITSN1 (intersectin 1)
- ACTN2 (actinin alpha 2)
- KDR (kinase insert domain receptor)
- DOCK1 (dedicator of cytokinesis 1)
- ANKRD11 (ankyrin repeat domain 11)
- FOXH1 (forkhead box H1)
- FGF8 (fibroblast growth factor 8)
- MED13L (mediator complex subunit 13L)
- KDM1A (lysine demethylase 1A)
- MTHFR (methylenetetrahydrofolate reductase)
- CAMK2A (calcium/calmodulin dependent protein kinase II alpha)
- SALL1 (spalt like transcription factor 1)
- MT-CO3 (mitochondrially encoded cytochrome c oxidase III)
- FLNC (filamin C)
- CTNNB1 (catenin beta 1)
- TPM1 (tropomyosin 1)
- FOXC1 (forkhead box C1)
- GJA5 (gap junction protein alpha 5)
- MT-CO1 (mitochondrially encoded cytochrome c oxidase I)
- CFC1B (cryptic, EGF-CFC family member 1B)
- APOB (apolipoprotein B)
- NRP1 (neuropilin 1)
- GATA4 (GATA binding protein 4)
- OVOL2 (ovo like zinc finger 2)
- HDAC2 (histone deacetylase 2)
- EPHB4 (EPH receptor B4)
- GATA5 (GATA binding protein 5)
- NIPBL (NIPBL cohesin loading factor)
- PMS2 (PMS1 homolog 2, mismatch repair system component)
- INVS (inversin)
- DNAH5 (dynein axonemal heavy chain 5)
- ZMYM2 (zinc finger MYM-type containing 2)
- KMT2D (lysine methyltransferase 2D)
- GATA6 (GATA binding protein 6)
- KIF1A (kinesin family member 1A)
- FOXC2 (forkhead box C2)
